# molybdenum cofactor deficiency type C

Organism: Xenopus tropicalis
Source: Alliance of Genome Resources disease annotations
Evidence codes: IEA electronic annotation

A molybdenum cofactor deficiency that has material basis in homozygous mutation in the GPHN gene on chromosome 14q23.

Associated genes (1):
- gphn (gephyrin): implicated via orthology, IEA based on GPHN (Hsa)

Identifier: DOID:0111166
Synonyms: combined deficiency of sulfite oxidase, xanthine dehydrogenase and aldehyde oxidase type C; MOCODC; MOCOD type C; molybdenum cofactor deficiency complementation group C; sulfite oxidase deficiency due to molybdenum cofactor deficiency type C
Parent terms: is a molybdenum cofactor deficiency
